Organism: Homo sapiens
Source: miEAA, NPInter mature

microRNAs (9):
hsa-miR-216a-3p hsa-miR-23b-3p hsa-miR-23a-3p hsa-miR-23c hsa-miR-374b-3p hsa-miR-130a-3p hsa-miR-374a-3p hsa-miR-379-3p hsa-miR-144-3p

microRNA set: NONHSAG030035
